flap-structured DNA binding
Macaca mulatta, Gene Ontology annotations

Binding to a flap structure in DNA. A DNA flap structure is one in which a single-stranded length of DNA or RNA protrudes from a double-stranded DNA molecule.

Identifier: GO:0070336
Parent terms: is a DNA binding
Child terms with annotated genes: 3'-flap-structured DNA binding (1)
Aspect: molecular function
Evidence codes: IBA biological aspect of ancestor; IEA electronic annotation

Genes annotated directly (1):
- FAN1 (FANCD2 and FANCI associated nuclease 1): enables, IBA; IEA

Further genes annotated to more specific terms (1):
WRN
